GO term: cell cortex
Species: Danio rerio
Database: Gene Ontology annotations
Description: The region of a cell that lies just beneath the plasma membrane and often, but not always, contains a network of actin filaments and associated proteins.
Identifier: GO:0005938
Parent terms: is a cytoplasm; part of cell periphery
Child terms with annotated genes: exocyst (13); septin ring (14); cortical cytoskeleton (31); septin complex (19); nematocyst (1); endocytic patch (1); cell cortex region (9)
Aspect: cellular component
Evidence codes: IBA biological aspect of ancestor; IDA direct assay; IEA electronic annotation; IGI genetic interaction; ISS sequence or structural similarity

Genes annotated directly (9):
- melk (maternal embryonic leucine zipper kinase): located in, ISS
- dla (deltaA): located in, IDA PMID:19924821
- dvl3a (dishevelled segment polarity protein 3a): located in, IGI with fzd7a PMID:21074723
- cdh1 (cadherin 1, type 1, E-cadherin (epithelial)): located in, IDA PMID:10456847
- ctnnb1 (catenin beta 1): located in, IDA PMID:10456847; IDA PMID:30467143
- numa1 (nuclear mitotic apparatus protein 1): located in, IGI with fzd7a PMID:21074723
- ctnna1 (catenin alpha 1): located in, IDA PMID:10456847
- acvr1l (activin A receptor, type 1 like): located in, IDA PMID:18248203
- amotl2a (angiomotin like 2a): located in, IDA PMID:17293535

Genes annotated directly: located in, IEA (42):
- fnbp1b (formin binding protein 1b)
- myo1d (myosin 1D)
- epb41a (erythrocyte membrane protein band 4.1a)
- dctn1b (dynactin subunit 1b)
- myo1hb (myosin IHb)
- myh9a (myosin, heavy chain 9a, non-muscle)
- ric8b (RIC8 guanine nucleotide exchange factor B)
- fnbp1l (formin binding protein 1 like)
- coro1ca (coronin 1Ca)
- stil (STIL centriolar assembly protein)
- epb41b (erythrocyte membrane protein band 4.1b)
- arhgap19 (Rho GTPase activating protein 19)
- c2cd5 (C2 calcium dependent domain containing 5)
- fnbp1a (formin binding protein 1a)
- cdc42l2 (cell division cycle 42 like 2)
- dctn4 (dynactin 4)
- si:ch211-195b15.7 (si:ch211-195b15.7)
- trip10a (thyroid hormone receptor interactor 10a)
- dbnlb (drebrin like b)
- myh9b (myosin, heavy chain 9b, non-muscle)
- myo1b (myosin IB)
- fignl2 (fidgetin like 2)
- fgf1a (fibroblast growth factor 1a)
- myo1g (myosin IG)
- myo1ca (myosin Ic, paralog a)
- dst (dystonin)
- dctn1a (dynactin subunit 1a)
- trip10b (thyroid hormone receptor interactor 10b)
- bfsp1 (beaded filament structural protein 1)
- pxna (paxillin a)
- sptan1 (spectrin alpha, non-erythrocytic 1)
- ric8a (RIC8 guanine nucleotide exchange factor A)
- fer (fer tyrosine kinase)
- cttnbp2 (cortactin binding protein 2)
- sptbn2 (spectrin, beta, non-erythrocytic 2)
- myo1cb (myosin Ic, paralog b)
- traf6 (TNF receptor-associated factor 6)
- myo1ha (myosin IHa)
- dbn1 (drebrin 1)
- cttn (cortactin)
- fermt2 (FERM domain containing kindlin 2)
- nsmfb (NMDA receptor synaptonuclear signaling and neuronal migration factor b)

Genes annotated directly: is active in, IBA (13):
iqgap2, cytip, si:dkey-121a11.3, si:ch211-13f8.1, actr2b, actr2a, clip3, pfn4, clip2, spire1a, spire2, pard3bb, pard3ba

Further genes annotated to more specific terms (68):
rtkna septin9a apnl septin2 exoc6 septin12 si:dkey-40c11.2 myripa zgc:63587 exoc7 si:ch73-170d6.2 si:dkey-45k15.1 septin9b si:dkey-88n24.11 hip1 phldb1a mlphb rtknb bsnb septin8a tnfaip2b exoc3l2b exoc3l2a septin5a capzb
septin4a llgl2 si:ch211-285c6.1 septin4b myripb exoc3l4 septin15 ppp1r9a septin3 septin5b exoc1 shroom1 ppp1r9ala si:dkey-238i5.2 sptb anln exoc3l1 sptbn4b hip1rb exoc6b rimbp2b si:dkey-197j19.6 erc1b septin7b phldb2b
si:ch211-282j17.13 samd14 septin6 si:dkey-196h17.9 ppp1r9alb erc1a tnfaip2a shroom2a clasp2 shroom4 septin8b exoc4 ppp1r9ba rims3 pclob sptbn1 llgl1 mlpha
